metalloendopeptidase activity
Homo sapiens, Harmonizome dataset GO Molecular Function Annotations 2023

Catalysis of the hydrolysis of internal, alpha-peptide bonds in a polypeptide chain by a mechanism in which water acts as a nucleophile, one or two metal ions hold the water molecule in place, and charged amino acid side chains are ligands for the metal ions. (Gene Ontology, GO_0004222)

Link: http://amigo.geneontology.org/amigo/term/GO:0004222
Set type: molecular function
Association: gene-molecular function associations from curated gene annotations
Measurement: association by literature curation

Genes (102):
- ACE (angiotensin I converting enzyme)
- ADAM10 (ADAM metallopeptidase domain 10)
- ADAM11 (ADAM metallopeptidase domain 11)
- ADAM12 (ADAM metallopeptidase domain 12)
- ADAM15 (ADAM metallopeptidase domain 15)
- ADAM17 (ADAM metallopeptidase domain 17)
- ADAM19 (ADAM metallopeptidase domain 19)
- ADAM2 (ADAM metallopeptidase domain 2)
- ADAM20 (ADAM metallopeptidase domain 20)
- ADAM21 (ADAM metallopeptidase domain 21)
- ADAM22 (ADAM metallopeptidase domain 22)
- ADAM23 (ADAM metallopeptidase domain 23)
- ADAM28 (ADAM metallopeptidase domain 28)
- ADAM29 (ADAM metallopeptidase domain 29)
- ADAM30 (ADAM metallopeptidase domain 30)
- ADAM32 (ADAM metallopeptidase domain 32)
- ADAM33 (ADAM metallopeptidase domain 33)
- ADAM7 (ADAM metallopeptidase domain 7)
- ADAM8 (ADAM metallopeptidase domain 8)
- ADAM9 (ADAM metallopeptidase domain 9)
- ADAMDEC1 (ADAM like decysin 1)
- ADAMTS1 (ADAM metallopeptidase with thrombospondin type 1 motif 1)
- ADAMTS10 (ADAM metallopeptidase with thrombospondin type 1 motif 10)
- ADAMTS12 (ADAM metallopeptidase with thrombospondin type 1 motif 12)
- ADAMTS13 (ADAM metallopeptidase with thrombospondin type 1 motif 13)
- ADAMTS14 (ADAM metallopeptidase with thrombospondin type 1 motif 14)
- ADAMTS15 (ADAM metallopeptidase with thrombospondin type 1 motif 15)
- ADAMTS16 (ADAM metallopeptidase with thrombospondin type 1 motif 16)
- ADAMTS17 (ADAM metallopeptidase with thrombospondin type 1 motif 17)
- ADAMTS18 (ADAM metallopeptidase with thrombospondin type 1 motif 18)
- ADAMTS19 (ADAM metallopeptidase with thrombospondin type 1 motif 19)
- ADAMTS2 (ADAM metallopeptidase with thrombospondin type 1 motif 2)
- ADAMTS20 (ADAM metallopeptidase with thrombospondin type 1 motif 20)
- ADAMTS3 (ADAM metallopeptidase with thrombospondin type 1 motif 3)
- ADAMTS4 (ADAM metallopeptidase with thrombospondin type 1 motif 4)
- ADAMTS5 (ADAM metallopeptidase with thrombospondin type 1 motif 5)
- ADAMTS6 (ADAM metallopeptidase with thrombospondin type 1 motif 6)
- ADAMTS7 (ADAM metallopeptidase with thrombospondin type 1 motif 7)
- ADAMTS8 (ADAM metallopeptidase with thrombospondin type 1 motif 8)
- ADAMTS9 (ADAM metallopeptidase with thrombospondin type 1 motif 9)
- ADAMTSL2 (ADAMTS like 2)
- AFG3L2 (AFG3 like matrix AAA peptidase subunit 2)
- ASTL (astacin like metalloendopeptidase)
- BMP1 (bone morphogenetic protein 1)
- CLCA1 (chloride channel accessory 1)
- CLCA2 (chloride channel accessory 2)
- CLCA3P (chloride channel accessory 3, pseudogene)
- CLCA4 (chloride channel accessory 4)
- ECE1 (endothelin converting enzyme 1)
- ECE2 (endothelin converting enzyme 2)
- ECEL1 (endothelin converting enzyme like 1)
- EEF1AKMT4-ECE2 (EEF1AKMT4-ECE2 readthrough)
- IDE (insulin degrading enzyme)
- KEL (Kell metallo-endopeptidase (Kell blood group))
- KLK7 (kallikrein related peptidase 7)
- MBTPS2 (membrane bound transcription factor peptidase, site 2)
- MEP1A (meprin A subunit alpha)
- MEP1B (meprin A subunit beta)
- MIPEP (mitochondrial intermediate peptidase)
- MME (membrane metalloendopeptidase)
- MMEL1 (membrane metalloendopeptidase like 1)
- MMP1 (matrix metallopeptidase 1)
- MMP10 (matrix metallopeptidase 10)
- MMP11 (matrix metallopeptidase 11)
- MMP12 (matrix metallopeptidase 12)
- MMP13 (matrix metallopeptidase 13)
- MMP14 (matrix metallopeptidase 14)
- MMP15 (matrix metallopeptidase 15)
- MMP16 (matrix metallopeptidase 16)
- MMP17 (matrix metallopeptidase 17)
- MMP19 (matrix metallopeptidase 19)
- MMP2 (matrix metallopeptidase 2)
- MMP20 (matrix metallopeptidase 20)
- MMP23A (matrix metallopeptidase 23A (pseudogene))
- MMP23B (matrix metallopeptidase 23B)
- MMP24 (matrix metallopeptidase 24)
- MMP26 (matrix metallopeptidase 26)
- MMP27 (matrix metallopeptidase 27)
- MMP28 (matrix metallopeptidase 28)
- MMP3 (matrix metallopeptidase 3)
- MMP7 (matrix metallopeptidase 7)
- MMP8 (matrix metallopeptidase 8)
- MMP9 (matrix metallopeptidase 9)
- NLN (neurolysin)
- NRDC (nardilysin convertase)
- OMA1 (OMA1 zinc metallopeptidase)
- PAPPA (pappalysin 1)
- PAPPA2 (pappalysin 2)
- PHEX (phosphate regulating endopeptidase X-linked)
- PITRM1 (pitrilysin metallopeptidase 1)
- PMPCB (peptidase, mitochondrial processing subunit beta)
- PRSS2 (serine protease 2)
- RCE1 (Ras converting CAAX endopeptidase 1)
- SPG7 (SPG7 matrix AAA peptidase subunit, paraplegin)
- SPRTN (SprT-like N-terminal domain)
- THOP1 (thimet oligopeptidase 1)
- TLL1 (tolloid like 1)
- TLL2 (tolloid like 2)
- TMPRSS6 (transmembrane serine protease 6)
- TRABD2A (TraB domain containing 2A)
- TRABD2B (TraB domain containing 2B)
- ZMPSTE24 (zinc metallopeptidase STE24)
